# GO0003157 endocardium development

Organism: Mus musculus
Source: miEAA, miRWalk GO mature

microRNAs (6):
- mmu-miR-15a-5p
- mmu-miR-297a-5p
- mmu-miR-141-3p
- mmu-miR-34b-5p
- mmu-miR-146a-5p
- mmu-miR-34a-5p
